Organism: Homo sapiens
Source: Harmonizome dataset CTD Gene-Chemical Interactions
Set type: chemical
Association: gene-chemical associations by manual literature curation
Measurement: association by literature curation

Genes (15):
APAF1, BAX, BCL2, CASP3, CASP9, CAT, CYCS, KCNA3, NPY, PARP1, PDYN, PYY, SCN3A, SCN4A, SCN9A

Gene set: Scorpion Venoms
Link: http://ctdbase.org/detail.go?type=chem&acc=D012604
